Organism: Homo sapiens
Source: Harmonizome dataset GeneSigDB Published Gene Signatures
Set type: PubMedID
Association: gene-PubMedID associations by PubMedID of publication reporting gene signature
Measurement: association by data aggregation

Genes (66):
- SOAT1 (sterol O-acyltransferase 1)
- PIGC (phosphatidylinositol glycan anchor biosynthesis class C)
- ACP6 (acid phosphatase 6, lysophosphatidic)
- PLPP3 (phospholipid phosphatase 3)
- DGKG (diacylglycerol kinase gamma)
- ERG28 (ergosterol biosynthesis 28 homolog)
- LCLAT1 (lysocardiolipin acyltransferase 1)
- MTM1 (myotubularin 1)
- IMPA1 (inositol monophosphatase 1)
- PITPNC1 (phosphatidylinositol transfer protein cytoplasmic 1)
- STARD5 (StAR related lipid transfer domain containing 5)
- ACOX3 (acyl-CoA oxidase 3, pristanoyl)
- SC5D (sterol-C5-desaturase)
- SPTLC2 (serine palmitoyltransferase long chain base subunit 2)
- OSBPL6 (oxysterol binding protein like 6)
- SCD (stearoyl-CoA desaturase)
- HSD17B3 (hydroxysteroid 17-beta dehydrogenase 3)
- DGKB (diacylglycerol kinase beta)
- LDAH (lipid droplet associated hydrolase)
- APOBEC1 (apolipoprotein B mRNA editing enzyme catalytic subunit 1)
- CEPT1 (choline/ethanolamine phosphotransferase 1)
- ECHDC3 (enoyl-CoA hydratase domain containing 3)
- PNPLA3 (patatin like domain 3, 1-acylglycerol-3-phosphate O-acyltransferase)
- B3GNT5 (UDP-GlcNAc:betaGal beta-1,3-N-acetylglucosaminyltransferase 5)
- PIGQ (phosphatidylinositol glycan anchor biosynthesis class Q)
- SYT1 (synaptotagmin 1)
- LRP1B (LDL receptor related protein 1B)
- TECRL (trans-2,3-enoyl-CoA reductase like)
- B4GALNT1 (beta-1,4-N-acetyl-galactosaminyltransferase 1)
- AACS (acetoacetyl-CoA synthetase)
- PRKAG2 (protein kinase AMP-activated non-catalytic subunit gamma 2)
- FABP1 (fatty acid binding protein 1)
- STARD4 (StAR related lipid transfer domain containing 4)
- FA2H (fatty acid 2-hydroxylase)
- GNPAT (glyceronephosphate O-acyltransferase)
- CROT (carnitine O-octanoyltransferase)
- MVD (mevalonate diphosphate decarboxylase)
- CPNE3 (copine 3)
- FDPS (farnesyl diphosphate synthase)
- BRDT (bromodomain testis associated)
- LPGAT1 (lysophosphatidylglycerol acyltransferase 1)
- PIGH (phosphatidylinositol glycan anchor biosynthesis class H)
- AP2M1 (adaptor related protein complex 2 subunit mu 1)
- PTDSS2 (phosphatidylserine synthase 2)
- PLA2G15 (phospholipase A2 group XV)
- CD1D (CD1d molecule)
- DGKZ (diacylglycerol kinase zeta)
- FABP4 (fatty acid binding protein 4)
- ACOXL (acyl-CoA oxidase like)
- PLSCR2 (phospholipid scramblase 2)
- PCTP (phosphatidylcholine transfer protein)
- GPAM (glycerol-3-phosphate acyltransferase, mitochondrial)
- NDUFAB1 (NADH:ubiquinone oxidoreductase subunit AB1)
- MSMO1 (methylsterol monooxygenase 1)
- PLEKHA2 (pleckstrin homology domain containing A2)
- PISD (phosphatidylserine decarboxylase)
- IDI1 (isopentenyl-diphosphate delta isomerase 1)
- ELOVL1 (ELOVL fatty acid elongase 1)
- APOBEC3B (apolipoprotein B mRNA editing enzyme catalytic subunit 3B)
- PIGN (phosphatidylinositol glycan anchor biosynthesis class N)
- LIPA (lipase A, lysosomal acid type)
- SBF2 (SET binding factor 2)
- AASDHPPT (aminoadipate-semialdehyde dehydrogenase-phosphopantetheinyl transferase)
- LRAT (lecithin retinol acyltransferase)
- ETNK1 (ethanolamine kinase 1)
- PLSCR4 (phospholipid scramblase 4)

Gene set: 19286929-SuppTable2r
Study: PMID:19286929
Link: http://genesigdb.org/genesigdb/signaturedetail.jsp?signatureId=19286929-SuppTable2r
